Set: MP:0009764 decreased sensitivity to induced morbidity/mortality
Species: Mus musculus
Database: Enrichr library MGI Mammalian Phenotype 2017
Set type: genes associated with a phenotype

Genes (41):
Adora2b, Ank1, Anxa1, Aqp4, Bcl2a1a, Bid, Camk2d, Clic4, Cxcr2, Dhx58, Eef2, F2r, F3, Fcer1g, Gas6, Habp2, Il1b, Insr, Irak2, Lta, Map1lc3b, Mapk9, Mmp7, Nos1, Nos3,
Pdcd1, Pde4b, Pld1, Plg, Pzp2, Rb1, Retnlb, Ripk3, S1pr3, Scube1, Sphk1, Tgm2, Tlr4, Tnf, Tnfrsf1a, Trim27
